Gene list: MCM7
Species: Homo sapiens
Database: Harmonizome dataset Pathway Commons Protein-Protein Interactions
Description: minichromosome maintenance complex component 7. The protein encoded by this gene is one of the highly conserved mini-chromosome maintenance proteins (MCM) that are essential for the initiation of eukaryotic genome replication. The hexameric protein complex formed by the MCM proteins is a key component of the pre-replication complex (pre_RC) and may be involved in the formation of replication forks and in the recruitment of other DNA replication related proteins. The MCM complex consisting of this protein and MCM2, 4 and 6 proteins possesses DNA helicase activity, and may act as a DNA unwinding enzyme. Cyclin D1-dependent kinase, CDK4, is found to associate with this protein, and may regulate the binding of this protein with the tumorsuppressor protein RB1/RB. Alternatively spliced transcript variants encoding distinct isoforms have been reported. [provided by RefSeq, Jul 2008] (NCBI Entrez Gene Database, 4176)
Link: http://www.ncbi.nlm.nih.gov/gene/4176
Set type: interacting protein
Association: protein-protein associations from low-throughput or high-throughput protein-protein interaction data
Measurement: association by data aggregation

Genes (976):
LSR, INTS6, ABLIM3, MYO5C, S100A8, TUBA8, RBM14, AIMP2, MRPS22, LARP1, EIF3K, IGHG1, SNX3, SRSF9, IMMT, RPS3A, DDX20, PAFAH1B3, GTF2B, JCAD, SRM, CCT2, PSMC1, RASSF7, SSBP1,
MIF, DYRK1B, TP53BP2, ATP5F1A, RAB10, HNRNPDL, RPSA, PSMC6, IKBKG, PPP1CB, ACTR3, LONP1, RPL19, PFDN2, PRKAB1, YARS1, YES1, CTSB, H1-4, KRT6A, RPS19, CCL2, HAT1, DDX52, MARVELD2,
TPR, TUBB4B, HP1BP3, RUVBL2, SDAD1, ANXA1, RPS4X, FUBP3, RFC3, FLNA, PSMD4, RSRC2, WDR36, NDUFS3, CPVL, STT3B, PTPN13, RPS23, PHF5A, IPO9, FBXO25, MCM3, HNRNPU, RPS18, CLTA,
TOP1, RPL31, BCLAF1, CD2AP, MORF4L2, IPO13, RFC2, EEF1B2, TP53, PES1, HSP90AB1, CLTC, CAPNS1, DDX3X, NUDT21, SUMO3, ANKHD1, TUBA4A, HBE1, PPIL1, HDAC2, ALDH1B1, NEDD8, PKP2, SDHA,
UTP18, HK2, SNTA1, SQOR, DHX15, MCM9, CDT1, PCBP2, HIP1, RPS26, NUP155, MRE11, TIAL1, CNOT8, HBG1, ANAPC2, NUP153, CCAR1, MORF4L1, CDC6, HNRNPH3, RACK1, SERPINB3, DSTN, RPL35,
CTNND1, IPO4, GIPC1, ATR, HDAC5, SHMT2, GALK1, PRICKLE1, HMGB2, TARDBP, SFPQ, TCP1, PLK1, ARPC3, EEF1G, RECQL5, QARS, S100A7, HIF1A, PSMC5, FUBP1, DNM2, AP2A1, RAD17, CDKN1C,
SMC4, MCM6, CLIC1, ITGA4, KRT19, CFL1, IQSEC1, NAPA, SDHB, EEF2, H2AC7, TXN, ORC2, SF3A1, C1orf35, YME1L1, HNRNPM, CBX5, PARD3, UBC, DVL3, TRABD, DYNC1H1, EIF4ENIF1, NOP58,
EPAS1, AFG3L2, HNRNPA2B1, FN1, NUDC, TUBA1C, RPL12, TNPO1, HLA-B, NEK6, LAD1, ORC3, DDX1, MSH2, TFAM, PSMD2, NQO1, PKP3, AP2M1, PFKL, GABARAPL2, ARAF, TUBA1A, SRSF6, PCBP1,
PTGES3, IDH3G, DPM1, HDAC6, DCTN2, TERF2, PIK3R2, GNAI3, DNAJA1, RCC2, KDM4A, DIAPH1, RPS7, EPS15, MYLK2, RPS11, ATP2A2, CCNA1, SCAP, EDC4, SDCBP, RSL1D1, CDIPT, HSPA1B, IGF2BP1,
GANAB, RPL17, SPG7, USP39, RTRAF, COASY, G3BP1, RPS2, UCK2, RASSF10, C1QBP, RPL13, CSNK2A1, PPID, MCM10, ORC5, GCN1, TUBGCP2, RPN2, MRPL19, CUL1, NFKBIA, RB1, CDKN1A, RPA1,
PPA1, RPS25, POLD1, IQGAP3, SLC25A1, NASP, PARP1, RBBP4, SMARCA4, RPL5, MDN1, POLA1, HAUS2, VANGL1, PSMA5, PRMT5, SNRPA1, BCR, TBC1D15, CTNNB1, CAPN1, IST1, TTLL12, DNAJA2, DDOST,
HNRNPUL2, RNF2, MACROD1, HNRNPK, RPL10A, HNRNPR, YTHDF2, RBM39, ILF2, YBX1, RPLP0, LRRC59, GTF3C2, OSBPL3, PSMA3, SLC25A13, EXOSC9, YWHAZ, DTX3L, AHNAK, POLA2, HSPE1, ACTR1A, ATP5ME, VDAC1,
GSTK1, COPS5, DVL2, SPTLC1, ACP1, PFN1, PRPF8, ADAMTSL4, SYK, CDC7, ARHGEF2, GAPDH, WDR77, UBR4, CCT6A, RPS17, CBX3, U2AF2, VASP, ATP5F1B, DHX16, CYCS, CHD4, MYC, ACTN4,
PCNA, PSMC3, RAF1, RPL23, CAPZB, GRB2, VAMP8, LARS1, CORO1C, RNGTT, DAXX, PTPN11, RBBP7, BYSL, TONSL, CTNNA1, HIGD1A, BUD13, MATR3, SLC25A5, FUS, AARS1, PRRC2C, PABPC1, PPP1CA,
TARS1, OAT, HEATR1, IPO5, ALYREF, ERCC3, DNMT1, DAZAP1, RFC4, RPN1, XPOT, MCM8, KRT2, PSMD9, TCERG1, FKBP5, RPL23A, MIB1, OFD1, CAPZA1, IDH3A, CHMP4B, ATAD3A, PSMA4, RFC5,
PABPC4, HNRNPC, HNRNPL, SSB, EIF4H, FZR1, NDUFS2, CNOT1, IRS4, MAPKAP1, GDI2, PSME4, PSMB3, LMNA, CEP57, PRDX6, SPTBN1, H1-10, HSPA9, DDX5, UBL5, UBE3A, FANCD2, ACOT8, HNRNPH1,
DDX18, PDIA6, RBL1, RPL38, PLEC, MYO9A, CLUH, HSPA5, HUWE1, RPL22, TRIM28, THRAP3, SRRM2, GTF2I, CEPT1, PSMD11, EEF1D, GTF3C3, NAA38, H2BC13, RPL10, PHB1, ST6GAL2, MIOS, CTTN,
PDCD10, POLR2A, KCMF1, RPS5, RPS24, CAMK2G, MYH14, PNP, ORC6, CDK1, SNRNP70, MLF2, DIMT1, LSM3, HNRNPF, TUBB3, CRKL, FSCN1, PINX1, BLVRB, EBNA1BP2, EIF3E, MOGS, ETF1, KEAP1,
HSD17B10, MMS22L, PHGDH, CHMP2A, HDAC1, CRLS1, ATP1A1, TUBB6, RPL18A, CCT8, PTPN14, KIDINS220, MACF1, PTP4A3, MYBBP1A, SLIT2, DUT, MTHFD1, ARCN1, ELP1, RAP1B, PDHA1, ACTL6A, TAGLN2, KRT16,
SUMO2, KPNA2, AASS, TNKS, JUP, EPN1, SKP1, RPL15, ATP5MF, SRSF1, SNTB2, AKAP8L, SYNCRIP, GTF3C1, ASF1A, PRIM1, FARSB, LIMA1, DNAJA3, FASN, HASPIN, DNAJB6, CTSD, FKBP4, FIP1L1,
ITSN2, ZYX, PTBP1, RPL13A, VHL, COPG1, EPRS1, YWHAE, KRT8, VAPA, PPP6C, RANBP1, NUCLEOLIN, PCM1, NDUFA8, GP1BB, YWHAB, FBXO6, ALDH18A1, DNAJC7, SAR1B, GART, CILK1, EIF3D, LMNB2,
CCT7, RPL7, IQGAP1, HSP90AA1, AZGP1, NUP210, PDCD6IP, RAB35, SMCHD1, CEP250, RPL26, ERLIN1, PPIA, SUMO1, ILF3, MEMO1, MAX, HADHA, SNRPF, NONO, SUZ12, SLIRP, DDX21, MARS1, ABCB7,
SEPTIN7, CCND1, DBN1, HACL2, GNB1L, RPS4Y1, L3MBTL1, ESYT1, DOCK7, VCP, IQGAP2, RBMX, H3-4, CSNK1A1, CALM1, RPL27A, FBXW7, GOLGA7, HNRNPD, SFXN2, ATP5F1C, ASS1, PFKP, CCDC85C, LZTS2,
PSMD13, ADD3, ARL2, TUBB, STOM, SMARCC1, AKAP8, DVL1, NUP133, RPL32, RAVER1, ORC4, EP400, EIF4A1, SF3B3, TECR, SEC61A1, STAT5B, CUL3, FBL, EIF2S1, DDB1, FHL2, DDX42, RPS20,
HSPB1, MAP4, SHOC2, TUBG1, MCM2, DRG1, EMD, VIM, HELLS, LYPLA2, INPPL1, TYMS, VCAM1, MRTO4, IARS1, RBM3, LRCH2, ESD, MYH9, UPF1, SF1, ATRIP, NDUFA5, FECH, SPRR2E,
LGALS1, CCNA2, ORC1, CCT3, MAPK1, ACTR2, PRDX2, RPS21, UBE2M, SIPA1L1, RPS15A, PELO, NPM1, TTC7A, H4C6, HNRNPA0, MSH3, MBNL1, PDCD6, SNW1, P4HA1, XPO1, SEC31A, ITGA5, XRN2,
U2SURP, QKI, AARSD1, GCDH, SMC1A, SNRPD3, MYO18A, EPS15L1, RPS3, CAD, ACTC1, SRP14, PMVK, PSMA1, AKR7A2, EIF3A, NACA, TYSND1, NUP214, SCRIB, PRRC1, HTR7, NUP93, PSMB1, MRPL43,
STIP1, KPNB1, UBE3C, PSMB5, RAN, PPP2R1A, DHX30, ARF5, HNRNPA3, PPP1R13B, ZNF281, ATXN2L, PRPF3, PPP1CC, PUM1, LBR, KMT5C, TUFM, GTF3C4, LYN, ELAVL1, EGFR, PCMT1, EIF3L, PICALM,
XRN1, PTGES2, NUP188, ARRB2, RPS27, COPA, CBL, AFDN, BAG3, MYO9B, NEK9, S100A14, TRIM16, PI4KA, CPSF7, PPIH, LAMP2, EIF3F, TRAF6, HACD3, RPL11, MRPS34, PAICS, POLR2B, EP300,
CNBP, SND1, SQSTM1, EIF4A3, LYPLA1, SRP9, TRMT1L, BUB3, PRMT1, ARL1, MLF1, RPS28, MBIP, HYOU1, CTSH, CHCHD3, RPL7A, UBR2, ACSM3, MTREX, HSPA8, SMARCA5, MACROH2A1, ACTB, SLC25A11,
XPO5, IGF2BP2, EIF3I, NAA15, SNRNP200, DHX9, SMC3, IRAK1, ACSL3, ARHGEF7, SUCLG1, RAD21, ALDOA, RGS7, TMPO, STON2, UBB, TTC27, CACYBP, RARS1, RPL3, ARHGEF6, GGCT, UBAP2L, VDAC2,
RPL30, CHTF18, YWHAQ, GLRX3, TUBA1B, CCN1, FKBP14, SNRPD1, BRF2, EEF1A1, RRM2, RAC1, IDH3B, NTPCR, CDKN2A, NUP88, VPS35, LDHA, CSNK2B, UBE2NL, CCNH, KPNA4, ACTBL2, SSRP1, PLOD3,
AP2S1, KHSRP, FLOT1, FLNB, USP9X, TUBB2A, IPO7, DDX51, DDX6, HBZ, MSH6, MCC, GMPS, DECR1, ACO2, DBF4, APP, EIF3C, CDC45, RPP30, DDX17, PPAN, RNH1, DARS1, PSMB2,
MAPRE1, GFPT1, PGAM5, TERF1, HBA2, CDKN1B, CCT5, PSMC4, H2BC7, PRKDC, PIN1, NELFCD, PSMA7, PRICKLE3, CUL5, FLNC, PRIM2, CNTN2, CDK7, EIF4G1, ZC3H18, DDX39B, ABCE1, S100A2, MNAT1,
PRKCD, EFTUD2, SLC2A1, SUCLA2, SNRPD2, PRPF6, MFAP4, HNRNPAB, RPS13, HNRNPA1, EIF3H, TOMM34, NOP56, FERMT3, WDR43, CSTA, PSMC2, NDUFS1, PSIP1, SMC2, POLE2, FBXW8, HIPK4, RBL2, LARP7,
ARF4, MRPS23, LRPPRC, VARS1, MCMBP, APOE, RBM4, LMNB1, POLE, AK2, RPS14, PSMA2, MYL6, ZNF121, RAP2B, TOP2A, PSMD3, NOP2, GSTP1, NSUN2, ACAT1, PSMB4, KIF2C, SARS1, APRT,
TRAP1, ALG3, HBG2, TRRAP, RAC2, CDK2, HIP1R, EIF4E, DKC1, RUVBL1, RPS9, XRCC6, PTPN23, SEC24C, TUBB1, SLC25A3, CSE1L, KRT9, WRNIP1, RAD50, VCL, PRKN, RPL4, MYO1C, BOLA2,
RCC1, LPCAT1, HADHB, NUDCD3, IGF2R, PHB2, SRI, RPL21, PYCR1, RPS6, RBM8A, SMR3B, HSPD1, CCT4, ELOC, RANBP2, PSME3, PSMD12, MMS19, MCM4, APEX1, ASB8, PRDX1, STAU1, RPL18,
CIRBP, TTC9C, ETFA, SART3, ANP32B, SSR4, WBP4, SUPT16H, HSPH1, MCM5, VTA1, RPLP1, NDUFA2, CAPRIN1, STMN1, SLC25A12, HMGA1, COPG2, ZNF185, XRCC5, SPTAN1, EIF4G2, PPT1, ANKRD17, PPP1R12A,
RPL6
